Regulator: mmu-miR-100-5p
Species: Mus musculus
Database: RegNetwork

Targets (102):
- 4930517O19Rik (RIKEN cDNA 4930517O19 gene)
- Abhd2 (abhydrolase domain containing 2)
- Acsl4 (acyl-CoA synthetase long-chain family member 4)
- Adcy1 (adenylate cyclase 1)
- Akap9 (A kinase anchor protein 9)
- Ap1ar (adaptor-related protein complex 1 associated regulatory protein)
- App (amyloid beta precursor protein)
- Atpaf1 (ATP synthase mitochondrial F1 complex assembly factor 1)
- Atxn1l (ataxin 1-like)
- Baz2a (bromodomain adjacent to zinc finger domain, 2A)
- Ccdc32 (coiled-coil domain containing 32)
- Cd40lg (CD40 ligand)
- Cdk7 (cyclin dependent kinase 7)
- Cep85 (centrosomal protein 85)
- Cisd1 (CDGSH iron sulfur domain 1)
- Cspp1 (centrosome and spindle pole associated protein 1)
- Ctdspl (CTD small phosphatase like)
- Ctsc (cathepsin C)
- Cxcl3 (C-X-C motif chemokine ligand 3)
- Cyp26b1 (cytochrome P450, family 26, subfamily b, polypeptide 1)
- Dcaf10 (DDB1 and CUL4 associated factor 10)
- Dcaf6 (DDB1 and CUL4 associated factor 6)
- Ddhd2 (DDHD domain containing 2)
- Dhdds (dehydrodolichyl diphosphate synthase)
- Dolpp1 (dolichyl pyrophosphate phosphatase 1)
- Eddm3b (epididymal protein 3B)
- Edem3 (ER degradation enhancer, mannosidase alpha-like 3)
- Elfn1 (leucine rich repeat and fibronectin type III, extracellular 1)
- Epdr1 (ependymin related 1)
- Ero1b (endoplasmic reticulum oxidoreductase 1 beta)
- Etv3 (ets variant 3)
- Eya4 (EYA transcriptional coactivator and phosphatase 4)
- Fcrl1 (Fc receptor-like 1)
- Fgf10 (fibroblast growth factor 10)
- Fgfr3 (fibroblast growth factor receptor 3)
- Fxr2 (FMR1 autosomal homolog 2)
- Fzd5 (frizzled class receptor 5)
- Fzd8 (frizzled class receptor 8)
- Grhl1 (grainyhead like transcription factor 1)
- Gria4 (glutamate receptor, ionotropic, AMPA4 (alpha 4))
- Hdac3 (histone deacetylase 3)
- Hnrnpu (heterogeneous nuclear ribonucleoprotein U)
- Hoxa1 (homeobox A1)
- Hoxd4 (homeobox D4)
- Hs3st2 (heparan sulfate (glucosamine) 3-O-sulfotransferase 2)
- Hs3st3b1 (heparan sulfate (glucosamine) 3-O-sulfotransferase 3B1)
- Hsp90b1 (heat shock protein 90, beta (Grp94), member 1)
- Idh3b (isocitrate dehydrogenase 3 (NAD+) beta)
- Igf1r (insulin-like growth factor I receptor)
- Imp4 (IMP4, U3 small nucleolar ribonucleoprotein)
- Impdh1 (inosine monophosphate dehydrogenase 1)
- Insm1 (insulinoma-associated 1)
- Irx3 (Iroquois related homeobox 3)
- Kbtbd8 (kelch repeat and BTB (POZ) domain containing 8)
- Lrrc41 (leucine rich repeat containing 41)
- Mbnl1 (muscleblind like splicing regulator 1)
- Meg3 (maternally expressed 3)
- Mia2 (MIA SH3 domain ER export factor 2)
- Minpp1 (multiple inositol polyphosphate histidine phosphatase 1)
- Mkx (mohawk homeobox)
- Mtmr3 (myotubularin related protein 3)
- Mtor (mechanistic target of rapamycin kinase)
- Nabp1 (nucleic acid binding protein 1)
- Nckap5l (NCK-associated protein 5-like)
- Nox4 (NADPH oxidase 4)
- Nrcam (neuronal cell adhesion molecule)
- Nup58 (nucleoporin 58)
- Orc4 (origin recognition complex, subunit 4)
- Osbp (oxysterol binding protein)
- Pknox1 (Pbx/knotted 1 homeobox)
- Pmis2 (PMIS2 transmembrane protein)
- Ppfia3 (protein tyrosine phosphatase, receptor type, f polypeptide (PTPRF), interacting protein (liprin), alpha 3)
- Prickle1 (prickle planar cell polarity protein 1)
- Prox1 (prospero homeobox 1)
- Ptpro (protein tyrosine phosphatase receptor type O)
- Rasl11b (RAS-like, family 11, member B)
- Raver2 (ribonucleoprotein, PTB-binding 2)
- Rbbp5 (retinoblastoma binding protein 5, histone lysine methyltransferase complex subunit)
- Rbm24 (RNA binding motif protein 24)
- Rtl6 (retrotransposon Gag like 6)
- Scpep1 (serine carboxypeptidase 1)
- Sim1 (single-minded family bHLH transcription factor 1)
- Slc4a8 (solute carrier family 4 (anion exchanger), member 8)
- Smad7 (SMAD family member 7)
- Smarca5 (SNF2 related chromatin remodeling ATPase 5)
- Sucla2 (succinate-Coenzyme A ligase, ADP-forming, beta subunit)
- Supt16 (SPT16, facilitates chromatin remodeling subunit)
- Taok1 (TAO kinase 1)
- Tet3 (tet methylcytosine dioxygenase 3)
- Tlcd5 (TLC domain containing 5)
- Tnf (tumor necrosis factor)
- Trib1 (tribbles pseudokinase 1)
- Trib2 (tribbles pseudokinase 2)
- Ttc28 (tetratricopeptide repeat domain 28)
- Ttc39a (tetratricopeptide repeat domain 39A)
- Vps37c (vacuolar protein sorting 37C)
- Yipf3 (Yip1 domain family, member 3)
- Zbtb7a (zinc finger and BTB domain containing 7a)
- Zfp827 (zinc finger protein 827)
- Zic1 (zinc finger protein of the cerebellum 1)
- Zmat2 (zinc finger, matrin type 2)
- Zzef1 (zinc finger, ZZ-type with EF hand domain 1)
